Gene set: igfbp4
Organism: Homo sapiens
Source: Harmonizome dataset GeneRIF Biological Term Annotations
Set type: biological term
Association: gene-biological term associations from literature-supported statements describing functions of genes
Measurement: association by literature curation
insulin-like growth factor binding protein 4. This gene is a member of the insulin-like growth factor binding protein (IGFBP) family and encodes a protein with an IGFBP domain and a thyroglobulin type-I domain. The protein binds both insulin-like growth factors (IGFs) I and II and circulates in the plasma in both glycosylated and non-glycosylated forms. Binding of this protein prolongs the half-life of the IGFs and alters their interaction with cell surface receptors. [provided by RefSeq, Jul 2008] (NCBI Entrez Gene Database, 3487)

Genes (11):
PAPPA, IGFBP4, IGF1, MIR490, SP3, UCHL1, CCN1, IGFBP2, CTSB, IGFBP3, TGFB1
